Organism: Mus musculus
Source: MSigDB 2026.2.Mm, Mammalian Phenotype Ontology

Members (302):
Abl1, Ackr3, Ada, Adam17, Adam22, Adamtsl2, Adnp, Adra2b, Adtrp, Aff4, Alk, Alx3, Alx4, Ank1, Ank2, Ano6, Ap3b1, Arhgap1, Arid5b, Asxl1, Atf5, Atox1, Atp2a2, Atxn1l, Azin1,
B3gnt5, B4galt1, Blmh, Bmp7, Brca2, Cacna1a, Cald1, Card14, Cbl, Cbx2, Cc2d1a, Cdkn1c, Cdon, Cebpa, Cebpb, Cebpg, Celf2, Celf4, Chd4, Cited1, Clec1b, Clptm1l, Cnbp, Cnga2, Col1a1,
Col2a1, Col5a2, Cpeb4, Csad, Ctnna2, Cux1, Cyp11a1, Cyp1a2, Daam1, Dact1, Dand5, Dbh, Deaf1, Derl2, Dlk1, Dmrta2, Dnaaf4, Dnm2, Dnmt3b, Dpp9, Dscam, Eef2, Efnb1, Eftud2, Egr2,
Eid1, F10, F3, F5, F7, Fbxo11, Fbxw8, Fezf1, Fgf3, Fgfr3, Fkrp, Flnb, Fmc1, Fos, Foxa2, Foxb1, Foxf1, Frem2, Frrs1l, Fscn1, Fzd2, Gabrb3, Gas2l2, Gata4, Gfra1,
Gga1, Gga2, Gga3, Gigyf2, Git1, Gja5, Gm26878, Gnao1, Gnaq, Gnas, Gpr4, Gprc5b, Grid2, Gsx1, Gtf2a1, Gucy1b1, Gusb, Gyg1, Gys1, H3f3a, Hapln1, Hdac8, Hesx1, Hltf, Hmx1,
Hopx, Hoxa1, Hoxa5, Hoxb1, Hoxb2, Hoxb3, Hoxb4, Id2, Igf1, Igf2r, Irf6, Jun, Kcnq2, Kcnq3, Kdm5b, Kif1a, Kit, Klf3, Kmt2e, Krt1, Krt16, Lama4, Lamb3, Lamp2, Lats1,
Ldb3, Lgi4, Lgr4, Lhx8, Lin28a, Lmo4, Loxl3, Lpar1, Lrp6, Maf, Map6, Mbtd1, Mcrip1, Meg3, Mex3b, Mex3c, Mir127, Mllt3, Mmut, Mn1, Mnt, Mospd3, Mrap, mt-Rnr2, Myc,
Myh11, Mymx, Naxd, Ncoa6, Ndn, Nedd4l, Neurog2, Nfe2, Nfib, Nkx2-5, Nos3, Notch2, Nphs1, Nr1d2, Nr2f1, Nr3c1, Nrk, Nsd2, Ntf3, Ntrk2, Oca2, Ola1, Otx2, Oxct1, Parp6,
Pax3, Pax6, Pdgfc, Pdgfra, Pdlim7, Pdpn, Pex2, Pex7, Phf20, Pik3ca, Pitpna, Pkhd1, Plagl1, Pls3, Plxnb2, Polb, Pou3f1, Ppp2r5c, Prokr2, Prop1, Psap, Ptgs2, Ptprs, Pts, Raf1,
Ranbp9, Rara, Rb1, Recql4, Rhbdf1, Robo1, Rtl1, Runx1t1, Runx3, Rybp, Ryk, Scarb1, Scd2, Scyl2, Sdccag8, Sema3c, Serpinc1, Sftpb, Sgta, Sh2b1, Sh2d3c, Sh3pxd2a, Shank3, Sik3, Sirt1,
Slc18a2, Slc52a3, Slc5a3, Slc5a7, Slc7a7, Smad2, Smarcad1, Smarcc2, Snai2, Snx5, Sostdc1, Sox10, Sox17, Sox18, Sox6, Sppl3, Spta1, Sptb, Srrm4, Srsf5, Star, Stim1, Suco, Sumo1, Sv2a,
Syk, Syne1, Synj1, T, Tars1, Tasp1, Tbx1, Tcf3, Tet2, Tfap2b, Tmem67, Tnrc6b, Tomm5, Tshz1, Twsg1, Ube2w, Ubl4a, Utf1, Vangl2, Vax1, Vegfa, Wnt1, Wnt2, Zfp148, Zfp423,
Zfx, Zic1

Gene list: MP_NEONATAL_LETHALITY_INCOMPLETE_PENETRANCE
the appearance of lower than Mendelian ratios of organisms of a given genotype due to death of some, but not all of the organisms within the neonatal period after birth (Mus: P0)
Exact source: MP:0011088
